GO term: activin receptor signaling pathway
Species: Sus scrofa
Database: Gene Ontology annotations
Description: The series of molecular signals initiated by an extracellular ligand binding to an activin receptor on the surface of a target cell, and ending with the regulation of a downstream cellular process, e.g. transcription.
Identifier: GO:0032924
Synonyms: activin receptor signalling pathway
Parent terms: is a transforming growth factor beta receptor superfamily signaling pathway
Child terms with annotated genes: nodal signaling pathway (6)
Aspect: biological process
Evidence codes: IBA biological aspect of ancestor; IEA electronic annotation; ISS sequence or structural similarity

Genes annotated directly (4):
- ACVR2A (activin A receptor type 2A): involved in, IBA; IEA
- INHBB (inhibin subunit beta B): involved in, IEA; ISS
- INHBA (inhibin subunit beta A): involved in, ISS; IEA
- TGFBR1 (transforming growth factor beta receptor 1): involved in, IBA; ISS

Genes annotated directly: involved in, IEA (9):
GDF11 BMP10 GDF6 GDF2 SMAD2 ACVR1B ACVR1 HJV GDF7

Genes annotated directly: involved in, IBA (4):
- SMAD3 (SMAD family member 3)
- TGFBR2 (transforming growth factor beta receptor 2)
- ACVR1C (activin A receptor type 1C)
- ACVR2B (activin A receptor type 2B)

Further genes annotated to more specific terms (3):
CFC1, I3LUB6, NODAL
